Organism: Homo sapiens
Source: miEAA, miRPathDB GO Molecular function mature

microRNAs (15):
- hsa-miR-145-5p
- hsa-miR-708-5p
- hsa-miR-200a-3p
- hsa-miR-18a-5p
- hsa-miR-223-3p
- hsa-miR-140-5p
- hsa-miR-205-5p
- hsa-miR-146a-5p
- hsa-miR-139-5p
- hsa-miR-323a-3p
- hsa-miR-571
- hsa-miR-200b-3p
- hsa-miR-15b-5p
- hsa-miR-125a-5p
- hsa-miR-203a-3p

microRNA set: R-SMAD binding
